Organism: Homo sapiens
Source: Enrichr library Virus-Host PPI P-HIPSTer 2020
Set type: human proteins that interact, or are predicted to interact, with a virus or viral protein
Resource: http://phipster.org/

Genes (16):
- AP1B1 (adaptor related protein complex 1 subunit beta 1)
- AP1G1 (adaptor related protein complex 1 subunit gamma 1)
- AP1G2 (adaptor related protein complex 1 subunit gamma 2)
- AP2A1 (adaptor related protein complex 2 subunit alpha 1)
- AP2A2 (adaptor related protein complex 2 subunit alpha 2)
- AP2B1 (adaptor related protein complex 2 subunit beta 1)
- GGA1 (golgi associated, gamma adaptin ear containing, ARF binding protein 1)
- GGA2 (golgi associated, gamma adaptin ear containing, ARF binding protein 2)
- GGA3 (golgi associated, gamma adaptin ear containing, ARF binding protein 3)
- SFN (stratifin)
- YWHAB (tyrosine 3-monooxygenase/tryptophan 5-monooxygenase activation protein beta)
- YWHAE (tyrosine 3-monooxygenase/tryptophan 5-monooxygenase activation protein epsilon)
- YWHAG (tyrosine 3-monooxygenase/tryptophan 5-monooxygenase activation protein gamma)
- YWHAH (tyrosine 3-monooxygenase/tryptophan 5-monooxygenase activation protein eta)
- YWHAQ (tyrosine 3-monooxygenase/tryptophan 5-monooxygenase activation protein theta)
- YWHAZ (tyrosine 3-monooxygenase/tryptophan 5-monooxygenase activation protein zeta)

Gene list: Human alphaherpesvirus 1 regulatory protein ICP22 (gene: US1)
